Organism: Mus musculus
Source: DoRothEA
Confidence scale: A (highest, curated) to E (lowest, predicted from motifs or co-expression)

Confidence A, negative mode of regulation (3):
Birc5 Rara Vdr

Confidence A, positive mode of regulation (9):
Cdkn1a Nanog Ccnd1 Pfkp Gpa33 Thbd Atf3 Cdh1 Lama3

Transcription factor: Klf4 (Kruppel-like transcription factor 4 (gut))
